Organism: Aspergillus nidulans FGSC A4
Source: Gene Ontology annotations
Aspect: biological process
Evidence codes: IEA electronic annotation

Genes annotated directly (2):
- ANIA_00351: involved in, IEA
- ANIA_06792: involved in, IEA

GO term: glycerol-3-phosphate catabolic process
The chemical reactions and pathways resulting in the breakdown of glycerol-3-phosphate, a phosphoric monoester of glycerol.
Identifier: GO:0046168
Synonyms: glycerol-3-phosphate breakdown; glycerol-3-phosphate catabolism; glycerol-3-phosphate degradation
Parent terms: is a glycerol-3-phosphate metabolic process; is a organophosphate catabolic process; is a carbohydrate derivative catabolic process
